GO term: ceramide 1-phosphate binding
Species: Bos taurus
Database: Gene Ontology annotations
Description: Binding to ceramide 1-phosphate.
Identifier: GO:1902387
Parent terms: is a phospholipid binding; is a anion binding; is a ceramide binding
Aspect: molecular function
Evidence codes: IBA biological aspect of ancestor; IEA electronic annotation; ISS sequence or structural similarity

Genes annotated directly (2):
- CPTP (ceramide-1-phosphate transfer protein): enables, IEA; ISS; IBA
- PLA2G4A (phospholipase A2 group IVA): enables, ISS

Genes annotated directly: enables, IBA (4):
- PLEKHA8 (pleckstrin homology domain containing A8)
- GLTPD2 (glycolipid transfer protein domain containing 2)
- GLTP (glycolipid transfer protein)
- CERT1 (ceramide transporter 1)
